peroxisome proliferator activated receptor binding
Homo sapiens, Harmonizome dataset GO Molecular Function Annotations

Interacting selectively and non-covalently with any of the peroxisome proliferator activated receptors, alpha, beta or gamma. (Gene Ontology, GO_0042975)

Link: http://amigo.geneontology.org/amigo/term/GO:0042975
Set type: molecular function
Association: gene-molecular function associations from curated gene annotations
Measurement: association by literature curation

Genes (10):
MDM2, PRMT2, NFATC4, MED1, LPIN1, NR0B2, ASXL2, ASXL1, IKBKG, HMGA1
